Relations of Homo sapiens PHETA1 in curated interaction databases, through Pathway Commons

PHETA1 interacts with ABI2 (IntAct/BioGRID) [PMID 32296183]; ANKRD40 (BioGRID) [PMID 33961781]; ATG9A (BioGRID) [PMID 34369648]; C11orf68 (IntAct/BioGRID) [PMID 32296183]; CARD9 (IntAct/BioGRID) [PMID 28514442, 33961781]; CBFB (BioGRID) [PMID 33961781]; CSPG4 (BioGRID) [PMID 33961781]; CTNND1 (BioGRID) [PMID 33961781]; CYSRT1 (IntAct/BioGRID) [PMID 32296183]; DPCD (BioGRID) [PMID 33961781]; FCHO1 (IntAct/BioGRID) [PMID 32296183]; GPX7 (IntAct/BioGRID) [PMID 28514442, 33961781]; GRB2 (IntAct/BioGRID) [PMID 32296183]; HOXA1 (IntAct/BioGRID) [PMID 32296183]; INPP5B (IntAct/BioGRID) [PMID 28514442, 33961781]; KRTAP1-3 (IntAct/BioGRID) [PMID 32296183]; KRTAP13-2 (IntAct/BioGRID) [PMID 32296183]; KRTAP6-3 (BioGRID) [PMID 32296183]; NCK2 (IntAct/BioGRID) [PMID 32296183]; OCRL (IntAct/BioGRID) [PMID 20133602, 25107275, 28514442, 32203420, 32296183, 33961781 and 1 more]; OIP5 (IntAct/BioGRID) [PMID 32296183]; PAAF1 (BioGRID) [PMID 33961781]; PABPC3 (BioGRID) [PMID 33961781]; PHETA2 (IntAct/BioGRID) [PMID 32296183, 33961781]; PLEKHJ1 (IntAct/BioGRID) [PMID 21900206, 28514442, 32296183, 33961781].
PHETA1 interacts with PRPS1 (BioGRID) [PMID 33961781]; PSMD14 (BioGRID) [PMID 30745168]; RMDN3 (BioGRID) [PMID 33961781]; SIL1 (BioGRID) [PMID 33961781]; SORBS3 (IntAct/BioGRID) [PMID 32296183]; SPG7 (IntAct/BioGRID) [PMID 28514442, 33961781]; TSEN2 (BioGRID) [PMID 33961781]; UMPS (BioGRID) [PMID 33961781]; VPS4A (BioGRID) [PMID 33961781]; WDR73 (BioGRID) [PMID 33961781]; XPO1 (BioGRID) [PMID 26673895].